GNF-PF-5183
Homo sapiens, DGIdb

Targets (5):
- ALDH1A1 (aldehyde dehydrogenase 1 family member A1): DTC
- ATAD5 (ATPase family AAA domain containing 5): DTC
- NFE2L2 (NFE2 like bZIP transcription factor 2): DTC
- NOD2 (nucleotide binding oligomerization domain containing 2): DTC
- TSHR (thyroid stimulating hormone receptor): DTC
